Acanthisitta chloris: curated Gene Ontology annotations
Source: UniProt-GOA
Evidence codes: ISS sequence or structural similarity

DNA binding, bending (molecular function, GO:0008301)
- N310_07809 (High mobility group protein B3): enables, ISS
- N310_10819 (HMG box domain-containing protein): enables, ISS

DNA-binding transcription factor binding (molecular function, GO:0140297)
- N310_03750 (Eukaryotic translation initiation factor 4E): enables, ISS

RNA polymerase II cis-regulatory region sequence-specific DNA binding (molecular function, GO:0000978)
- N310_05624 (Nuclear respiratory factor 1 NLS/DNA-binding dimerisation domain-containing protein): enables, ISS

all-trans-retinyl-ester hydrolase, 11-cis retinol forming activity (molecular function, GO:0052885)
- N310_04564 (Retinoid isomerohydrolase): enables, ISS

alpha-actinin binding (molecular function, GO:0051393)
- N310_02359 (Alpha-actinin-1): enables, ISS

aralkylamine N-acetyltransferase activity (molecular function, GO:0004059)
- N310_04981 (Serotonin N-acetyltransferase): enables, ISS (occurs in pineal body)

bubble DNA binding (molecular function, GO:0000405)
- N310_10819: enables, ISS

calcium ion binding (molecular function, GO:0005509)
- N310_12784 (Troponin C, slow skeletal and cardiac muscles): enables, ISS

carbon monoxide binding (molecular function, GO:0070025)
- N310_08274 (Myoglobin): enables, ISS

cardiolipin binding (molecular function, GO:1901612)
- N310_04564: enables, ISS

enzyme binding (molecular function, GO:0019899)
- N310_03750: enables, ISS

eukaryotic initiation factor 4G binding (molecular function, GO:0031370)
- N310_03750: enables, ISS

four-way junction DNA binding (molecular function, GO:0000400)
- N310_07809: enables, ISS
- N310_10819: enables, ISS

mRNA binding (molecular function, GO:0003729)
- N310_07325 (Insulin-like growth factor 2 mRNA-binding protein 1): enables, ISS

nuclear estrogen receptor activity (molecular function, GO:0030284)
- N310_00730 (Estrogen receptor): enables, ISS

oxygen binding (molecular function, GO:0019825)
- N310_08274: enables, ISS

phosphatidylcholine binding (molecular function, GO:0031210)
- N310_04564: enables, ISS

phosphatidylinositol-4,5-bisphosphate phospholipase C activity (molecular function, GO:0004435)
- N310_03347 (Phosphoinositide phospholipase C): enables, ISS

phosphatidylserine binding (molecular function, GO:0001786)
- N310_04564: enables, ISS

protein homodimerization activity (molecular function, GO:0042803)
- N310_05624: enables, ISS
- N310_02359: enables, ISS

supercoiled DNA binding (molecular function, GO:0097100)
- N310_10819: enables, ISS

tyrosine 3-monooxygenase activity (molecular function, GO:0004511)
- N310_12417 (Tyrosine 3-monooxygenase): enables, ISS

vinculin binding (molecular function, GO:0017166)
- N310_11284 (Paxillin): enables, ISS
- N310_02359: enables, ISS

zinc ion binding (molecular function, GO:0008270)
- N310_06290 (Metallothionein): enables, ISS

axon (cellular component, GO:0030424)
- N310_09613 (Neuronal acetylcholine receptor subunit alpha-7): located in, ISS (part of midbrain; part of diencephalic nucleus; part of neuropil)
- N310_07461 (Neuronal acetylcholine receptor subunit alpha-7): located in, ISS (part of midbrain; part of diencephalic nucleus; part of neuropil)

bicellular tight junction (cellular component, GO:0005923)
- N310_02359: located in, ISS

cell body (cellular component, GO:0044297)
- N310_12123 (Actin, aortic smooth muscle): located in, ISS (part of mesenchymal stem cell)

cell leading edge (cellular component, GO:0031252)
- N310_02359: located in, ISS

cytoplasm (cellular component, GO:0005737)
- N310_12123: located in, ISS (part of mesenchymal stem cell)
- N310_09613: located in, ISS (part of midbrain; part of diencephalic nucleus; part of neuropil)
- N310_12417: located in, ISS (part of adrenal medulla)
- N310_03750: located in, ISS
- N310_07461: located in, ISS (part of midbrain; part of diencephalic nucleus; part of neuropil)
- N310_04086 (Histidine kinase/HSP90-like ATPase domain-containing protein): located in, ISS
- N310_08274: located in, ISS (part of pigmented layer of retina; part of outer plexiform layer of retina; part of retinal ganglion cell; part of camera-type eye photoreceptor cell)

dendrite (cellular component, GO:0030425)
- N310_09613: located in, ISS (part of midbrain; part of diencephalic nucleus; part of neuropil)
- N310_07461: located in, ISS (part of midbrain; part of diencephalic nucleus; part of neuropil)

dense body (cellular component, GO:0097433)
- N310_02359: located in, ISS

extracellular region (cellular component, GO:0005576)
- N310_11982 (Growth/differentiation factor 8): located in, ISS
- N310_01705 (Thyroglobulin type-1 domain-containing protein): located in, ISS
- N310_06465 (Ribosome receptor lysine/proline rich domain-containing protein): located in, ISS

filopodium (cellular component, GO:0030175)
- N310_12123: located in, ISS (part of mesenchymal stem cell)
- N310_07325: located in, ISS

focal adhesion (cellular component, GO:0005925)
- N310_11284: located in, ISS
- N310_02359: located in, ISS

growth cone (cellular component, GO:0030426)
- N310_07325: located in, ISS

inner dense plaque of desmosome (cellular component, GO:0090637)
- N310_02359: located in, ISS

lamellipodium (cellular component, GO:0030027)
- N310_12123: located in, ISS (part of mesenchymal stem cell)
- N310_02359: located in, ISS

lateral plasma membrane (cellular component, GO:0016328)
- N310_02359: located in, ISS

membrane (cellular component, GO:0016020)
- N310_04564: located in, ISS

nucleus (cellular component, GO:0005634)
- N310_05624: located in, ISS
- N310_07325: located in, ISS
- N310_09587 (Prospero domain-containing protein): located in, ISS
- N310_04086: located in, ISS
- N310_00730: located in, ISS (part of left ovary; part of germinal epithelium of ovary; part of primordial ovarian follicle; part of granulosa cell layer; part of right ovary)

outer dense plaque of desmosome (cellular component, GO:0090636)
- N310_02359: located in, ISS

perikaryon (cellular component, GO:0043204)
- N310_09613: located in, ISS (part of midbrain; part of diencephalic nucleus; part of neuropil)
- N310_07461: located in, ISS (part of midbrain; part of diencephalic nucleus; part of neuropil)

perinuclear region of cytoplasm (cellular component, GO:0048471)
- N310_03750: located in, ISS
- N310_06465: located in, ISS

sarcolemma (cellular component, GO:0042383)
- N310_02359: located in, ISS

secretory granule (cellular component, GO:0030141)
- N310_06465: located in, ISS

smooth muscle dense body (cellular component, GO:0030486)
- N310_02359: located in, ISS

stress fiber (cellular component, GO:0001725)
- N310_11284: located in, ISS
- N310_02359: located in, ISS

terminal web (cellular component, GO:1990357)
- N310_02359: located in, ISS

zonula adherens (cellular component, GO:0005915)
- N310_02359: located in, ISS

DNA geometric change (biological process, GO:0032392)
- N310_07809: involved in, ISS
- N310_10819: involved in, ISS

activation of GTPase activity (biological process, GO:0090630)
- N310_08658 (Syndecan): involved in, ISS

chondrocyte development (biological process, GO:0002063)
- N310_13127 (receptor protein serine/threonine kinase): involved in, ISS

courtship behavior (biological process, GO:0007619)
- N310_12417: involved in, ISS

endochondral bone morphogenesis (biological process, GO:0060350)
- N310_08749 (Bone morphogenetic protein receptor type-2): involved in, ISS
- N310_13127: involved in, ISS

epithelial to mesenchymal transition involved in endocardial cushion formation (biological process, GO:0003198)
- N310_06465: involved in, ISS

grooming behavior (biological process, GO:0007625)
- N310_12417: involved in, ISS

mRNA stabilization (biological process, GO:0048255)
- N310_02302 (Glucagon / GIP / secretin / VIP family domain-containing protein): involved in, ISS

mesenchyme migration (biological process, GO:0090131)
- N310_12123: involved in, ISS

muscle cell proliferation (biological process, GO:0033002)
- N310_11982: involved in, ISS

negative regulation of chondrocyte proliferation (biological process, GO:1902731)
- N310_13127: involved in, ISS

negative regulation of insulin secretion (biological process, GO:0046676)
- N310_03187 (Insulin-like domain-containing protein): involved in, ISS

negative regulation of myoblast proliferation (biological process, GO:2000818)
- N310_11982: involved in, ISS

negative regulation of satellite cell differentiation (biological process, GO:1902725)
- N310_08658: involved in, ISS
- N310_11982: involved in, ISS

negative regulation of skeletal muscle satellite cell proliferation (biological process, GO:1902723)
- N310_08658: involved in, ISS
- N310_11982: involved in, ISS

negative regulation of translation (biological process, GO:0017148)
- N310_07325: involved in, ISS

positive regulation of cartilage development (biological process, GO:0061036)
- N310_08749: involved in, ISS
- N310_13127: involved in, ISS

positive regulation of gene expression (biological process, GO:0010628)
- N310_12123: involved in, ISS (has input UniProtKB:E1C3A6)
- N310_00730: involved in, ISS

positive regulation of neuron projection development (biological process, GO:0010976)
- N310_07325: involved in, ISS

positive regulation of peptide hormone secretion (biological process, GO:0090277)
- N310_03187: involved in, ISS

positive regulation of protein catabolic process (biological process, GO:0045732)
- N310_03187: involved in, ISS

positive regulation of protein localization to plasma membrane (biological process, GO:1903078)
- N310_08658: involved in, ISS

positive regulation of protein tyrosine kinase activity (biological process, GO:0061098)
- N310_08658: involved in, ISS

prolactin secretion (biological process, GO:0070459)
- N310_02302: involved in, ISS

protein sumoylation (biological process, GO:0016925)
- N310_07522 (Small ubiquitin-related modifier): involved in, ISS

proteoglycan biosynthetic process (biological process, GO:0030166)
- N310_08749: involved in, ISS
- N310_13127: involved in, ISS

regulation of protein localization to plasma membrane (biological process, GO:1903076)
- N310_08658: involved in, ISS

response to antibiotic (biological process, GO:0046677)
- N310_04086: involved in, ISS

response to cold (biological process, GO:0009409)
- N310_04086: involved in, ISS

response to growth hormone (biological process, GO:0060416)
- N310_12417: involved in, ISS (occurs in brain)

response to heat (biological process, GO:0009408)
- N310_04086: involved in, ISS

response to insulin-like growth factor stimulus (biological process, GO:1990418)
- N310_03187: involved in, ISS

response to lipopolysaccharide (biological process, GO:0032496)
- N310_06290: involved in, ISS

sarcomere organization (biological process, GO:0045214)
- N310_02359: involved in, ISS (occurs in skeletal muscle myoblast)

skeletal muscle fiber development (biological process, GO:0048741)
- N310_02359: involved in, ISS (occurs in skeletal muscle myoblast)

skeletal muscle satellite cell migration (biological process, GO:1902766)
- N310_08658: involved in, ISS
- N310_05226 (Rho-related GTP-binding protein RhoC): involved in, ISS

social behavior (biological process, GO:0035176)
- N310_12417: involved in, ISS

vocalization behavior (biological process, GO:0071625)
- N310_12417: involved in, ISS

wound healing, spreading of cells (biological process, GO:0044319)
- N310_08658: involved in, ISS
- N310_05226: involved in, ISS
